Ets2
Mus musculus, miEAA, TransmiR Transcription factors precursor

microRNAs (6):
- mmu-mir-18a
- mmu-mir-19b-1
- mmu-mir-92a-1
- mmu-mir-19a
- mmu-mir-17
- mmu-mir-20a
